saccharopine dehydrogenase activity (GO:0004753)
Homo sapiens, miEAA, GO Annotations indirect mature

microRNAs (2):
- hsa-miR-591
- hsa-miR-653-5p
